Organism: Homo sapiens
Source: miEAA, miRTarBase mature

microRNAs (98):
- hsa-miR-1238-5p
- hsa-miR-1270
- hsa-miR-1273h-5p
- hsa-miR-1288-5p
- hsa-miR-1305
- hsa-miR-149-3p
- hsa-miR-153-5p
- hsa-miR-24-3p
- hsa-miR-26b-5p
- hsa-miR-30a-5p
- hsa-miR-30b-3p
- hsa-miR-30c-1-3p
- hsa-miR-30c-2-3p
- hsa-miR-3122
- hsa-miR-3174
- hsa-miR-3190-3p
- hsa-miR-335-5p
- hsa-miR-3689a-3p
- hsa-miR-3689b-3p
- hsa-miR-3689c
- hsa-miR-3689d
- hsa-miR-3910
- hsa-miR-3913-5p
- hsa-miR-3940-3p
- hsa-miR-3945
- hsa-miR-4253
- hsa-miR-4327
- hsa-miR-4481
- hsa-miR-450a-1-3p
- hsa-miR-455-3p
- hsa-miR-4633-3p
- hsa-miR-4640-5p
- hsa-miR-4683
- hsa-miR-4726-5p
- hsa-miR-4728-5p
- hsa-miR-4745-5p
- hsa-miR-4755-3p
- hsa-miR-4758-5p
- hsa-miR-4768-3p
- hsa-miR-4795-5p
- hsa-miR-5003-3p
- hsa-miR-514a-3p
- hsa-miR-514b-3p
- hsa-miR-548a-5p
- hsa-miR-548ab
- hsa-miR-548ad-5p
- hsa-miR-548ae-5p
- hsa-miR-548ak
- hsa-miR-548am-5p
- hsa-miR-548an
- hsa-miR-548ap-5p
- hsa-miR-548aq-5p
- hsa-miR-548ar-5p
- hsa-miR-548as-5p
- hsa-miR-548au-5p
- hsa-miR-548av-5p
- hsa-miR-548ay-5p
- hsa-miR-548b-5p
- hsa-miR-548bb-5p
- hsa-miR-548c-5p
- hsa-miR-548d-5p
- hsa-miR-548h-5p
- hsa-miR-548i
- hsa-miR-548j-5p
- hsa-miR-548k
- hsa-miR-548l
- hsa-miR-548o-5p
- hsa-miR-548w
- hsa-miR-548y
- hsa-miR-549a-3p
- hsa-miR-559
- hsa-miR-6134
- hsa-miR-620
- hsa-miR-6499-3p
- hsa-miR-6500-5p
- hsa-miR-6508-3p
- hsa-miR-6513-5p
- hsa-miR-6516-5p
- hsa-miR-665
- hsa-miR-6771-3p
- hsa-miR-6779-5p
- hsa-miR-6780a-5p
- hsa-miR-6785-5p
- hsa-miR-6788-5p
- hsa-miR-6799-5p
- hsa-miR-6826-5p
- hsa-miR-6840-3p
- hsa-miR-6851-5p
- hsa-miR-6862-5p
- hsa-miR-6874-5p
- hsa-miR-6880-5p
- hsa-miR-6883-5p
- hsa-miR-6888-5p
- hsa-miR-7106-5p
- hsa-miR-7112-5p
- hsa-miR-8054
- hsa-miR-887-5p
- hsa-miR-98-5p

microRNA set: TMEM41B
